Organism: Gallus gallus
Source: Gene Ontology annotations
Aspect: molecular function
Evidence codes: IEA electronic annotation

Genes annotated directly (1):
- CLP1 (cleavage and polyadenylation factor I subunit 1): enables, IEA

GO term: ATP-dependent polyribonucleotide 5'-hydroxyl-kinase activity
Catalysis of the reaction: ATP + 5'-dephospho-RNA = ADP + 5'-phospho-RNA.
Identifier: GO:0051736
Synonyms: ATP-dependent polyribonucleotide kinase activity; ATP-dependent RNA kinase activity
Parent terms: is a ATP-dependent polynucleotide 5'-hydroxyl-kinase activity
